# PMC12582723-medi-104-e45385-s002.pdf-1-TP53_TP53

Organism: Homo sapiens
Source: Harmonizome dataset Rummagene Transcription Factor Associations 2026
Set type: transcription factor
Association: gene-transcription factor associations from automated text-mining of biomedical literature
Measurement: association by text-mining

Genes (18):
ADAMTS15, ARID1A, ATM, CACNA1B, CDH8, CDKN2A, CMYA5, COL5A1, KCNA5, LRP1B, MYO16, RIMS2, RNF43, RYR1, SMAD4, TGFBR2, TRIM42, TTN

Study: PMC12582723
